Hydrops fetalis
Homo sapiens, Enrichr library Rare Diseases GeneRIF Gene Lists

Set type: genes associated with a disease
Resource: https://www.ncbi.nlm.nih.gov/gene/about-generif

Genes (37):
PRF1, SOX18, PTPN11, SLC4A1, HBB, RIT1, HBA2, CCBE1, RAF1, MT-TE, PIEZO1, FOXC2, HBA1, RASA1, NEU1, ALG8, CANT1, SCN5A, FLT4, CTSA, NPPB, TALDO1, GBA1, KCNN4, KLF1,
UNC13D, SHOC2, PMM2, SEC23B, RBM38, EPHB4, GUSB, CALCA, GATA5, CBL, FLT1, EPO
